Organism: Homo sapiens
Source: Harmonizome dataset Pathway Commons Protein-Protein Interactions
Set type: interacting protein
Association: protein-protein associations from low-throughput or high-throughput protein-protein interaction data
Measurement: association by data aggregation

Genes (1313):
HUWE1, SMARCA2, MRE11, LDHA, RPS13, DHRS2, GEMIN6, MDN1, TRMT61A, PIK3R4, EIF1AX, EIF3E, EIF5, ARF4, CAPG, CSDE1, PPFIA1, STK24, USO1, RPL26, STOM, EIF3C, DDX42, U2AF1, COPS3,
BRD8, VPS35, AP2A2, SNRPB2, EPS15, KHSRP, AFG2A, SHOC2, ACTB, H1-3, GEMIN4, NT5C, PPA1, RPS15, ARF6, NONO, UBAP2L, DCTN2, UNC45A, STON2, SF3B4, SEPTIN7, WIZ, STAU1, NACC1,
NRF1, ROCK2, ACTR2, DDX39B, H2BC7, RBM17, MRPS28, HNRNPLL, PICALM, YEATS4, EHD4, NDUFA2, GTF3C2, GLRX3, CSNK2A1, SNRPB, RBM12, WIPI1, TAOK1, MTA3, CCT6A, RNF17, PDHB, LASP1, USP7,
SEC22B, ATAD3A, CCNT1, RPS4X, TK1, PSMB5, ABCF1, WAPL, P4HB, PFN1, CFL1, TRIM21, DHX9, RAB7A, RFX5, ITGA5, KRT31, RCC1, ATP6V1B2, PCBP1, IPO7, PA2G4, RPS6KA4, CLNS1A, ATM,
SH3GLB2, BUB1B, SUGT1, STAG2, ASF1A, SYNCRIP, ILF3, DAZAP1, MAGEE2, CLU, ECPAS, EIF3L, PRKAA1, SHC1, PWP1, RBM4, PDLIM7, USP24, FASN, ELF2, RPL15, HNF4A, IGF2BP2, TAF9, PPP1R10,
H2AC1, SFI1, KTI12, NFIC, KRT2, SMC2, NR2C2, BCL7C, EWSR1, BZW1, BRD7, PUS7, YWHAZ, DDX1, RAB5C, RPS29, XRN2, SF1, DHX16, PSTPIP2, AHCY, SHROOM3, EPB41, CELF2, H4C6,
EHMT1, RPL35, EEF1B2, DAB2, ZNF638, MDP1, SSR1, SF3B1, H2AC4, SRP68, ARL2, APBB1IP, LRRC59, CPSF2, CSK, EEF1A1, BRIX1, GNAS, PRPF40A, LGR4, PSMG1, PRKDC, LSM14A, LUC7L2, PLS3,
SLIRP, TMEM214, EPN1, SMC4, H2BC3, UCHL5, PGAM1, COPS5, ADNP2, DLD, ACOT13, SERBP1, H2BC12L, DYNC1H1, MRPL23, XRCC5, HNRNPH1, RPN1, HNRNPA1, CIRBP, PFKL, MRPS6, LUC7L, FXR1, NARS1,
RBM10, NELL1, PRCC, FASTKD2, DNM2, DOCK2, LRRC40, INTS12, POLR3A, RPS17, CORO1C, CHD4, ARPC4, NOP9, MATR3, POLD1, SCAF4, PSMA2, PKM, ZW10, PRPF8, ERCC6L, IK, APOE, POLR3D,
NELFCD, CWC15, PDCD10, BARD1, INTS8, GATAD2A, PSMD3, ANAPC7, RPL7A, PUS1, ATG5, CAP1, ATG16L1, COPG2, KIF27, RPL27A, EIF3F, ERAL1, RPS3A, CBX5, ACTN4, RSU1, QKI, GPKOW, SNRPC,
TLN2, PCNT, TRIM28, IGF2BP3, CDK3, BAG6, ANXA2, EIF4A3, HDGF, PCNA, SMN2, PDAP1, PARP1, MED12, POP1, BUB3, TSLIG3A, PARVA, GOLGB1, CSE1L, EXOSC3, DHX15, RAP1B, CDC23, CHAF1A,
EEF1D, NCAPG, RFX1, PEG10, BYSL, PGD, LAS1L, FUBP1, HNRNPU, CLIC5, KPNA1, RNF2, APOBEC3C, SF3A2, RCC2, DHX30, H1-2, PSMA6, SRP72, GLUD1, PSMC6, POLDIP3, POLR3E, RPL12, CCT2,
PARVB, SMAP2, SPTBN1, HSD17B12, KRT1, ARPC3, SSH1, AKR1C1, RTCB, PLOD1, RARS1, PCF11, CSTF3, PAK1, TAGLN2, DDX19A, SSBP1, KPNA4, IPO9, GTF2I, INTS13, KIF11, TFB2M, PWP2, HSP90B1,
SPEN, SRP9, POLR3C, NUP37, RRP12, C2orf69, XPO5, TCOF1, EIF3K, NAT10, PRKCB, SNU13, RPA1, ZBED4, ARID1A, SNX12, RTRAF, UBE2N, EIF4H, PGK1, NOP58, OXSR1, API5, ATP5F1A, PI4KA,
EFTUD2, MCM5, RPL3, USP15, NBN, CKAP5, GNAI3, CPNE3, MLKL, C1QBP, COPB2, DNAJB1, FMN1, ECT2, MAD1L1, EIF3G, HKDC1, SRSF3, NOP2, TRRAP, TRMT112, SRSF5, PCBP2, CNOT3, CACYBP,
NAA15, DIMT1, NFKB2, CHD8, BAG2, DDX3X, THOC1, DTYMK, RPL7, DSP, KHDRBS1, FYTTD1, RAD21, GNL3, IARS1, STIP1, ARF3, IGF2R, MPP2, GTF3C1, MAP2K2, ESYT1, CDK9, POLE, SEH1L,
SCRIB, RAD50, YWHAQ, INTS3, RPL4, DMAC2L, TRIP12, DBR1, PPP2R1A, BLM, CLIC2, SMARCAD1, SMC3, RPS14, AFG2B, PFKP, MTREX, CTNNA1, APEX1, MYL6, GSDME, RUVBL2, VIM, ACIN1, DTNA,
HLTF, EXOC3, SNRPD1, HADHA, SRRM1, UBC, RPL34, PDCD6IP, RPLP2, GYS1, FUS, GSTO1, PAFAH1B2, MAPK13, MYL4, TTLL12, PAXX, BCAS2, RPL38, POLR2E, NCAPH, SPATS2L, DPF2, EXOC5, TJP2,
MAPRE1, INTS14, PSMB3, RUVBL1, SH3GLB1, SLC25A3, STAT3, PPM1D, TUBGCP3, HIP1R, DMAP1, EMD, GADD45GIP1, CBX3, RPS24, ST13, NIPBL, ZC3HC1, ENAH, NCBP1, ATRX, H2BC12, RFC3, NSUN2, TLN1,
IGF2BP1, FAF1, RPL13, RUBCNL, COPE, ZNF787, DYNC1LI1, BRCA1, NR3C1, FANCI, ZBTB7C, ANXA11, SNUPN, PRPF6, UVRAG, LRRC1, NUP153, SF3A3, KANK2, INTS15, DNAJC9, SNRPD2, SF3B2, VARS2, DDX18,
FDFT1, TSN, SETX, SRP54, H2BC5, NRBF2, U2AF2, RNF32-DT, EEFSEC, RPL21, EIF4A2, RFC2, YWHAG, NOC4L, HSPD1, GEMIN5, NELFB, EXOC7, CCT3, GCN1, ANAPC1, PRDX3, ERCC1, MED12L, YWHAB,
PKP3, SLC25A1, FLNB, SMARCA5, VAPA, IPO4, G6PD, GAR1, SLC3A2, CLINT1, HMGB1, DDX47, VPS33B, HNRNPD, TRUB1, ATG12, SEPTIN2, SEC31B, RPL22, PSMD11, CORO1B, VPS36, SGPL1, EMG1, RAP2B,
RIF1, MCM6, TSR1, BRD4, NINL, ARHGEF2, NRDC, DEPDC7, MCM2, NUCLEOLIN, AKAP8, DDX39A, PRPS2, YBX1, CPSF4, HNRNPA3, CDK12, RAVER1, DNAJA1, MSH2, SMU1, SRPK1, KRT18, HMGB3, SRP19,
H3C2, ARHGEF1, KNL1, KIF21A, PSMD12, ARGLU1, DDX41, SRSF6, CTTN, RFC1, PAXIP1, U2SURP, TANC2, RAE1, TMOD3, HDLBP, ARFGEF2, GAPDH, ERLIN2, MRPL13, AP3B1, RPL13A, UBE2M, FXR2, NLN,
PHB1, RPS28, UPF1, RANGAP1, MAP2K7, SET, SNRNP70, ANLN, PRKD1, SUPT16H, MRTO4, XPO1, SEPTIN9, RPS2, PARP4, SREK1, LGALS1, EIF2S1, BROX, RBM39, KIF2A, DDX50, EPB41L3, EIF2S2, SF3B3,
KPNA2, HDAC2, DNAJC13, ITGB1, NCAPD2, RBMX, SENP3, MARCKS, ACP2, POP5, CPSF7, UBL4A, DDX46, FERMT3, PSMC1, RAB35, TECPR1, RPS16, RPS11, DOCK5, DOCK8, RPL6, MARS1, TRMT2A, MTIF3,
EIF3H, CCNB1, PDLIM5, RPL32, RPA2, RBM42, STRAP, BECN1, PUM1, RABGGTB, PUM2, VRK1, PLRG1, TUBGCP4, TMPO, TUFM, POU5F1, AURKA, BAZ1A, MVP, LUC7L3, CSNK2B, FAT1, MRPL22, H1-5,
HIKESHI, RPL24, ELAVL1, PDIA3, H1-10, H2AZ2, G3BP1, MARK2, RPL14, SRPRA, EIF4G2, NASP, RPS3, CNP, TIAL1, KPNA3, KIDINS220, INTS1, EHHADH, MRPS34, CCDC148, GFER, PSMC5, RPL5, DKC1,
CAPRIN1, CNN2, IMPDH2, AGL, SLC27A4, THRAP3, PSMG2, MSH6, RPS19, CBX1, HSPB1, ABCF3, AURKB, MAP2K4, UBE2S, RPL31, POLRMT, SMARCC2, KPNB1, TJP1, AFG3L2, RRP1B, HNRNPM, SMAD2, HSPA12A,
LDHB, USP10, ANXA7, PELO, NDC80, HSPA5, ANXA1, YWHAE, NAP1L4, THAP1, CDK1, NR2F2, EIF3I, CHD1L, GART, SRP14, RPS25, PRP4K, BTF3L4, RPL28, HNRNPH2, SMCHD1, LMNA, CDKN2AIP, SMARCA4,
UBA5, TKT, ILF2, RPS26, ZYX, CLPB, NUDT21, PRPF19, UBE2Q1, EIF2B4, GTPBP10, FLOT2, UBE2L3, FAM120A, MAP7, CAPZB, ACTL6A, SRSF7, YY1, GTF3C5, NACA, DDB1, CAPZA1, MPHOSPH10, RSL1D1,
MELK, RBBP4, RPL23A, RBBP7, CLP1, RAC1, COPG1, RPL8, SULT1A2, GPS2, SSRP1, HMGA1, KRT5, FBL, SEC23A, SNRPD3, EPS8L2, SEC24C, H3-3A, DOCK1, NUP205, AQR, CHCHD1, TWF1, RPL23,
GMPS, MORF4L1, SMC1A, ASPH, RPL36, AARS1, SIN3A, SNCA, NIBAN2, HNRNPC, CHAMP1, CPSF1, FAU, PSMC2, PEG3, FLNA, CLTB, LIMS1, NUDC, CCT5, TAF5L, BMS1, CNOT12, NOLC1, ATG14,
MMS19, PDCD5, CPSF3, ORC2, OXR1, FHOD1, NHP2, ITPK1, TAF12, YBX3, BID, UFM1, HNRNPAB, ATP5F1B, TFAM, SRRM2, ACTR1A, SCYL2, EIF1AY, ATP5F1C, VPS51, SUMO1, GTF3C4, EXOSC4, SSUH2,
DIAPH1, ELP1, PNN, BMP2K, ESYT2, ILK, LSM12, PRPF3, PBRM1, AIMP1, TUBA1C, TSLIG1, CHD7, RAD18, AIMP2, HMGB2, INTS10, CPNE1, SUPT5H, MAP2K3, IDI1, PAK4, PSMD13, ANP32B, EIF4A1,
RPS18, ZC3H15, LCP1, RBM14, NDUFV2, CBR1, TSLIG3B, GULP1, KMT2D, TUBA3E, MED4, RAB10, PKN2, AP1B1, WDR82, USP48, KARS1, H2AC7, BZW2, PTBP1, GUF1, NSUN5, RXRB, NECAP2, COMT,
DNM1L, ATR, PRKAG1, DDX55, ETV6, EIF4E, SNRPE, VASP, PABPC1, BOLA2, PECR, EDC4, EXOC1, FARSB, NDUFA9, SSB, SCAF8, KIF2C, LENG9, DDX21, GATAD2B, MTA2, RPL35A, YTHDF2, SEC23B,
MCM3, TNFAIP2, TTK, CCAR1, CCT4, KIFBP, WDR33, EXOSC2, POLR2A, SIPA1, WDR36, CHERP, MYH9, PRKAB1, KANSL1, KRT10, CUL1, ALDOA, EXOC2, SNX2, MYO18A, NAPA, EIF2S3, HEXIM1, ARRB1,
RFC5, NUP210, RNF130, PIP4K2A, TRAP1, STXBP3, DHX38, FLOT1, HSPG2, ARFIP1, TGM2, ZNF326, PPP1CA, MIEN1, ZC3H4, PSMC3, CDC16, CHEK1, LMO7, LRBA, PSMD2, INTS6, DDX6, RBM7, RACGAP1,
RBM15, CANX, EHD1, MOGS, NDUFB8, H1-0, HNRNPA2B1, RPS6KB2, GRWD1, G3BP2, NMT1, DDX5, CNOT1, CHAF1B, AP2M1, SART1, HELLS, GTF3C3, TUBA4A, NUP107, MBD3, TUBB4B, MTRES1, USP39, UPF2,
IMMT, RPS9, HDAC1, MACF1, CCT7, DDX54, TUBB6, DPY30, EIF3A, GSPT1, PRPF4, RALY, KIF4A, SRSF4, NCOR2, POLR1C, PLEC, RPS4Y1, PSMD1, SRI, EEF2, RBM3, EXOSC10, TUBG1, ACOT9,
TFG, RAN, TRIP13, ACOT11, CLASP1, GTPBP4, CHD3, TBL1XR1, RPS6, MRPS23, NF1, SQSTM1, HSP90AB1, RPS10, UBN1, BTAF1, EPRS1, RPL10A, ENO1, RBM45, PTBP3, METTL13, MAP4, QARS, HNRNPA0,
CPSF6, CTNND1, PELP1, HSDL2, DDX17, ACTR3, HIC2, NRG1, ABT1, MDH2, PRKACA, GNB3, SND1, PRDX6, PRMT1, NME1, FIP1L1, HNRNPR, LRWD1, NR2F6, FEN1, TFPI, BCLAF1, ETF1, TAF15,
NDUFA5, AFDN, HS2ST1, H1-4, NELFA, DRG1, TPR, NCOR1, HBS1L, VPS33A, SNRNP200, CDC5L, FARP1, AP2A1, KDM1A, VCL, COPB1, RPS15A, TTC9C, RFC4, MYL12B, BUB1, RNH1, STAG1, AP2B1,
DCTN1, COPS6, VPS26A, EIF2D, COPA, RCOR1, ARAP1, HNRNPL, PSPC1, TOP1, SNW1, CBL, ALYREF, HNRNPF, H2BC11, HAUS7, MAGED2, STAB1, HSPA1B, PHGDH, PAICS, ACTBL2, NDUFB4, TFRC, RPL17,
SMARCB1, PUF60, PRKAB2, FSCN1, TUBB, BABAM1, TARS1, EXOC4, SRSF2, ITGAV, SMARCD1, TOX4, UMPS, CCDC124, BDH2, SNAP23, AHNAK, FANCD2, RBBP5, MICU1, EBNA1BP2, RPL19, CDC27, GFM1, HNRNPDL,
FERMT1, TSG101, ME2, H3-4, NUF2, RANBP2, NSF, ARF5, SUPV3L1, SIRT7, ITGA4, CARD10, NAPG, DARS1, MYH10, SMARCC1, ALDH1B1, DUS3L, TUBB3, OLA1, PSMA5, HTATSF1, PRMT5, TNPO1, SRSF1,
EIF4G1, SAR1A, ANAPC2, MYBBP1A, XPO6, IQGAP1, SMARCE1, PDIA6, IMP3, LRRC47, EIF4B, NME2, ADNP, UBA1, SUB1, ARCN1, MED16, MRPS12, MORF4L2, PLK1, TPX2, PSMB2, TUBGCP2, PPID, STX4,
TRMT6, HNRNPK, SNRPA1, LRPPRC, HSPA8, SNRNP40, PIK3C3, YWHAH, PFKM, YLPM1, PURA, EXOSC6, RPL29, TCP1, BRD2, EML4, PSMC4, ACLY, SFPQ, ETS1, RPS23, GDI2, ZC3HAV1, NUP93, C8orf33,
RPP30, PTGES3, LDLRAP1, HSPA9, GANAB, MLH1, SEC61B, RING1, HIRA, MPP1, NUP155, TARDBP, DYNC1LI2, DHX8, SPTAN1, CWF19L1, SNRPA, EIF3B, LARP1, HSP90AA1, TPM3, SYMPK, WDR5, FMR1, ESF1,
PSIP1, CLTC, DIDO1, CNOT10, CDC73, GALE, NPM1, RIOK1, GSTK1, SLC25A5, TUT4, EPPK1, WDR18, SRSF11, RPS7, PTBP2, HSPA6, RPS8, RUBCN, DIAPH3, CDC20, ACACA, RNMT, THOC2, PABPN1,
CCT8, RPLP0, NDUFS3, RPS12, YTHDC2, MSN, GTPBP1, RAB11B, ZBTB3, CKB, POLR2C, SNAPC4, SF3B5, SRSF9, VPS28, SF3A1, DDX19B, POLR2B, MYO15B, CHLSN, ORC3, PPP2R1B, FN1, IPO5, PPP2CA,
XRCC6, YES1, PSMB1, GNA14, EIF3D, DDX23, POGZ, HEXIM2, TUBB1, CAND1, WRNIP1, TRMT1L, PGAM5

Set: EIF5B
eukaryotic translation initiation factor 5B. Accurate initiation of translation in eukaryotes is complex and requires many factors, some of which are composed of multiple subunits. The process is simpler in prokaryotes which have only three initiation factors (IF1, IF2, IF3). Two of these factors are conserved in eukaryotes: the homolog of IF1 is eIF1A and the homolog of IF2 is eIF5B. This gene encodes eIF5B. Factors eIF1A and eIF5B interact on the ribosome along with other initiation factors and GTP to position the initiation methionine tRNA on the start codon of the mRNA so that translation initiates accurately. [provided by RefSeq, Jul 2008] (NCBI Entrez Gene Database, 9669)
Link: http://www.ncbi.nlm.nih.gov/gene/9669
